GO term: heart trabecula formation
Species: Xenopus laevis
Database: Gene Ontology annotations
Description: The process of creating a trabecula in the heart. A trabecula is a tissue element in the form of a small beam, strut or rod.
Identifier: GO:0060347
Synonyms: cardiac trabecula formation; cardiac trabeculation; heart trabeculation
Parent terms: is a trabecula formation; part of cardiac chamber morphogenesis; part of heart trabecula morphogenesis
Aspect: biological process
Evidence codes: ISA sequence alignment

Genes annotated directly (1):
- fkbp1a.L (FKBP prolyl isomerase 1A L homeolog): acts upstream of or within, ISA PMID:11341768
